# SMN-PolII-RHA complex (human)

Organism: Homo sapiens
Source: Enrichr library CORUM
Set type: subunits of a protein complex or assembly
Resource: http://mips.helmholtz-muenchen.de/genre/proj/corum/

Genes (10):
- GTF2B (general transcription factor IIB)
- SNURF (SNRPN upstream open reading frame)
- DDX20 (DEAD-box helicase 20)
- TBP (TATA-box binding protein)
- SNRPB2 (small nuclear ribonucleoprotein polypeptide B2)
- GEMIN4 (gem nuclear organelle associated protein 4)
- DHX9 (DExH-box helicase 9)
- GEMIN2 (gem nuclear organelle associated protein 2)
- POLR2A (RNA polymerase II subunit A)
- SNRPB (small nuclear ribonucleoprotein polypeptides B and B1)
